microRNA set: dATP binding
Species: Homo sapiens
Database: miEAA, miRPathDB GO Molecular function mature

microRNAs (1):
hsa-miR-186-5p
